mitotic division septum assembly
Nakaseomyces glabratus CBS 138, Gene Ontology annotations

The assembly and arrangement of a septum that spans the plasma membrane interface between progeny cells following mitotic cytokinesis. The progeny cells that form a division septum are not able to exchange intracellular material.

Identifier: GO:0140278
Parent terms: is a division septum assembly; is a mitotic cytokinetic process
Child terms with annotated genes: secondary cell septum biogenesis (1)
Aspect: biological process
Evidence codes: IEA electronic annotation

Genes annotated directly (3):
- CAGL0H10516g: acts upstream of or within, IEA
- CAGL0I09218g: acts upstream of or within, IEA
- SKT5 (Skt5p): acts upstream of or within, IEA

Further genes annotated to more specific terms (1):
- FKS1 (1,3-beta-D-glucan synthase)
